Organism: Xenopus tropicalis
Source: Gene Ontology annotations
Aspect: molecular function
Evidence codes: IBA biological aspect of ancestor

Genes annotated directly (2):
- il11ra: enables, IBA
- cntfr: enables, IBA

GO term: interleukin-11 receptor activity
Combining with interleukin-11 and transmitting the signal from one side of the membrane to the other to initiate a change in cell activity.
Identifier: GO:0004921
Synonyms: IL-11 receptor activity; IL-11R
Parent terms: is a cytokine receptor activity
